# negative regulation of CD4-positive, alpha-beta T cell costimulation (GO:1900280)

Organism: Homo sapiens
Source: miEAA, GO Annotations indirect mature

microRNAs (1):
hsa-miR-335-5p
